Organism: Xenopus laevis
Source: Gene Ontology annotations
Aspect: biological process
Evidence codes: IEA electronic annotation; IMP mutant phenotype; ISS sequence or structural similarity

Genes annotated directly (4):
- gas2l2.L (growth arrest specific 2 like 2 L homeolog): acts upstream of or within, IMP PMID:30665704; IEA
- cfap20.S (cilia and flagella associated protein 20 S homeolog): acts upstream of or within, ISS
- gas2l2.S (growth arrest specific 2 like 2 S homeolog): acts upstream of or within, IMP PMID:30665704; IEA
- cfap206.L (cilia and flagella associated protein 206 L homeolog): acts upstream of or within, IMP PMID:32376681; IMP (occurs in multiciliated epidermal cell) PMID:32376681

Further genes annotated to more specific terms (1):
camsap3.L

GO term: regulation of cilium beat frequency involved in ciliary motility
Any process that modulates the frequency of cilium beating involved in ciliary motility.
Identifier: GO:0060296
Parent terms: is a regulation of cilium beat frequency; is a regulation of cilium movement involved in cell motility; is a regulation of biological quality
Child terms with annotated genes: positive regulation of cilium beat frequency involved in ciliary motility (1)
